gdpgtp
Homo sapiens, Harmonizome dataset GeneRIF Biological Term Annotations

Set type: biological term
Association: gene-biological term associations from literature-supported statements describing functions of genes
Measurement: association by literature curation

Genes (15):
RALB, GNAS, RAB1B, RAB3B, ARF6, HERC1, RALA, VAV2, HSPA8, AVPR2, DNAJC5, SGTA, RAC1, ACTC1, RHOG
